microRNA: gga-miR-1714
Species: Gallus gallus
Database: miRDB v6.0
Method: targets predicted by MirTarget, scored from 50 to 100; a score above 80 is most likely real

Predicted targets, score 80 to 90 (17):
ANKRD28, MARCHF8, DCLK2, TTLL7, GALNT9, SCUBE3, STXBP6, HJURP, CCDC170, YTHDF1, HIRA, UBE2Z, RIMS1, TNS3, CELF1, TMEM184C, RCAN1

Predicted targets, score 90 to 100 (4):
PDC, CALR3, PPTC7, BPGM

Transcript models since retired from RefSeq, score 80 or more (29):
- XM_015284765
- XM_015288381
- XM_015284770
- XM_015288384
- XM_015288380
- XM_015284777
- XM_015296386
- XM_015284779
- XM_004940442
- XM_015296385
- XM_015284774
- XM_015284767
- XM_015296247
- XM_015288379
- XM_015284773
- XM_004940439
- XM_015284782
- XM_015284769
- XM_015284787
- XM_015284771
- XM_015288382
- XM_015281308
- XM_015296384
- XM_015284768
- XM_015284766
- XM_015284784
- XM_015284781
- XM_015284776
- XM_015284780
